GO term: phenylethylamine catabolic process
Species: Dictyostelium discoideum
Database: Gene Ontology annotations
Description: The chemical reactions and pathways resulting in the breakdown of phenylethylamine, an amine with pharmacological properties similar to those of amphetamine, occurs naturally as a neurotransmitter in the brain, and is present in chocolate and oil of bitter almonds.
Identifier: GO:0019607
Synonyms: phenylethylamine breakdown; phenylethylamine catabolism; phenylethylamine degradation
Parent terms: is a biogenic amine catabolic process; is a phenylethylamine metabolic process; is a primary amino compound catabolic process
Aspect: biological process
Evidence codes: IBA biological aspect of ancestor

Genes annotated directly: involved in, IBA (6):
maoA, maoB-1, maoB-2, maoC-1, maoC-2, maoD
